microRNA set: RP4-584D14.5
Species: Homo sapiens
Database: miEAA, NPInter mature

microRNAs (2):
hsa-miR-324-3p, hsa-miR-532-3p
